Organism: Homo sapiens
Source: Enrichr library huMAP
Set type: proteins that physically interact with the named protein or belong to its complex
Resource: http://proteincomplexes.org/

Genes (23):
DAP3, ERAL1, MRPS11, MRPS14, MRPS17, MRPS18B, MRPS18C, MRPS2, MRPS21, MRPS22, MRPS23, MRPS25, MRPS26, MRPS27, MRPS28, MRPS31, MRPS33, MRPS34, MRPS35, MRPS5, MRPS7, MRPS9, PTCD3

Gene set: MRPS6
